von Willebrand's disease
Xenopus tropicalis, Alliance of Genome Resources disease annotations

A hemophilia that is a hereditary abnormality which slows the blood clotting process. It arises from a qualitative or quantitative deficiency of von Willebrand factor (vWF), a multimeric protein that is required for platelet adhesion.

Identifier: DOID:12531
Synonyms: Angiohemophilia; angiohemophilias; HEREDITARY VON WILLEBRAND DISEASE; Vascular Hemophilia; Vascular Hemophilias; vascular pseudohemophilia
Parent terms: is a hemophilia; is a blood platelet disease; is a Inherited Blood Coagulation Disease; is a Coagulation Protein Disorders
Child terms with annotated genes: von Willebrand's disease 1 (4); von Willebrand's disease 2 (4); von Willebrand's disease 3 (1)
Evidence codes: IEA electronic annotation

Associated genes (2):
- f3 (coagulation factor III (thromboplastin, tissue factor)): implicated via orthology, IEA based on F3 (Hsa)
- vwf (von Willebrand factor): implicated via orthology, IEA based on VWF (Hsa), Vwf (Mmu), Vwf (Rno)

Further genes annotated to more specific terms (4):
- plat (plasminogen activator, tissue)
- itga2 (integrin subunit alpha 2)
- f8 (coagulation factor 8)
- itga2b (integrin subunit alpha 2b)
